# MP:0008997 increased blood osmolality

Organism: Mus musculus
Source: Enrichr library MGI Mammalian Phenotype 2017
Set type: genes associated with a phenotype

Genes (12):
- Aqp2 (aquaporin 2)
- Aqp3 (aquaporin 3)
- Atp6v0a4 (ATPase, H+ transporting, lysosomal V0 subunit A4)
- Cln3 (CLN3 lysosomal/endosomal transmembrane protein, battenin)
- KCNE1B
- Pla2g4a (phospholipase A2, group IVA (cytosolic, calcium-dependent))
- Rln1 (relaxin 1)
- Slc2a2 (solute carrier family 2 (facilitated glucose transporter), member 2)
- Slc4a1 (solute carrier family 4 (anion exchanger), member 1)
- Trpv1 (transient receptor potential cation channel, subfamily V, member 1)
- Trpv4 (transient receptor potential cation channel, subfamily V, member 4)
- Vamp8 (vesicle-associated membrane protein 8)
